Relations of Homo sapiens SNORD13P1 in curated interaction databases, through Pathway Commons

SNORD13P1 interacts with PHAX (BioGRID) [PMID 15574332].